Organism: Schizosaccharomyces pombe
Source: Gene Ontology annotations
Aspect: biological process
Evidence codes: TAS traceable author statement

Genes annotated directly (1):
- gdt1 (GDT1-like protein): involved in, TAS PMID:27075443

GO term: Golgi calcium ion transmembrane transport
A process in which a calcium ion is transported from one side of a Golgi membrane to the other by means of some agent such as a transporter or pore.
Identifier: GO:0061856
Parent terms: is a Golgi calcium ion transport; is a calcium ion transmembrane transport
